Gene list: Cocaine Withdrawal
Species: Homo sapiens
Database: Harmonizome dataset DisGeNET Gene-Disease Associations
Link: https://www.disgenet.org/browser/0/1/0/C0009178
Set type: disease
Association: gene-disease associations curated from genetic association studies
Measurement: genetic association by data aggregation from genome-wide association and other genetic association studies

Genes (12):
TET3, TET1, DAPK3, ZGPAT, GPHN, FKBP5, BDNF, BRD1, HSP90AA1, KDM6B, MBD2, AVP
